DYRK2 (dual specificity tyrosine phosphorylation regulated kinase 2)
Homo sapiens, KEA3, STRING library

Content: functional partners from STRING

Associated proteins (1050):
PIP4K2C, NEK6, SLC2A13, DAP3, APAF1, ZNF770, RIGI, ANKRD60, MYOM2, PRKAR1A, FIGN, CDT1, SLC25A3, ATAD2B, PAAF1, ACTN2, TRIM23, TUBA3E, PRORP, WDR90, EPHA2, DUSP16, PRKAB2, DUSP8, STK38,
TP63, TRAIP, PTPN18, ZCRB1, PRR16, ARF3, USP28, SIRT4, ARFGEF1, SSRP1, ANXA1, AUTS2, PPP5D1P, HSP90AA1, ACTL7B, IRAK1, KLHDC10, ATP7B, PDK3, TRPC4AP, HIP1R, PRKAR2B, WSB1, ERCC6, SS18,
TUBB4A, MYEF2, CLSTN2, LRRK2, CDK11A, XPO1, CSNK1A1L, NPM1, TPM4, SOS2, REST, KDM4A, RPS25, EGLN3, EPM2A, PPM1D, DUSP15, CDC42, RBM3, VRK3, SNRNP70, CDC34, GK, PTPN1, PTTG1IP,
MEI1, ADGRE3, SRPK1, STK4, EEF1G, CUL2, ANKRD44, YWHAZ, IFNA21, NRIP2, TBK1, RBMXL2, CHN1, PPP3CB, CTNNB1, ANXA13, U2AF1, ANXA4, HNRNPR, TUBB8, TNS3, RPL7, UBE3C, WDR13, SCUBE3,
PLK5, POTEF, PTPN7, RBMS2, SHPK, POTEH, MON2, NFKBIA, TYR, ATM, SAP18, TLE4, ANKRD27, RFX3, TP53AIP1, HSPA1A, CARHSP1, FCSK, HASPIN, MYC, RAC3, DUSP26, TCP11, RALA, SESN3,
ACTA1, DUSP9, EHBP1L1, AQR, TDRD9, WIPF2, DUSP12, RNF220, EIF4G1, PPP1CA, FKBP5, AMZ1, POLQ, TTR, MAPK15, HSF2, RRAS2, GATA1, NTRK2, VEGFA, LHFPL6, PIDD1, IL12RB2, KRAS, BBOX1,
ARL4A, ACTR1A, GSK3B, RILP, SMARCA4, TP73, SPAST, EEF1E1, CUL4B, APP, NF1, DUSP23, MYO18A, SUMO4, KIAA0586, MCM5, PASK, TCF7, CSNK1E, PTPRZ1, USP41P, RPS6KA2, AKAP12, NRAS, ACTN3,
ACVR1B, TP53INP1, BRD2, TAF1L, RPLP0, SENP3, PADI4, CSTF2T, VPS26C, TPM1, UFSP2, SNRNP35, CHN2, RPS2, SRSF2, EIF4G3, NFATC1, ATP2A1, ACCS, IP6K3, SKOR1, SLC2A12, LATS2, SETD7, OTUD5,
DUSP28, ADCY10, KIF7, FGGY, FKBP1C, PPP3CA, IGF1R, USP7, NFAT5, RAF1, SRSF7, CHEK2, USP47, CDKN3, AMBRA1, ALAS1, KLHDC9, PAK4, INO80, BBC3, GLIPR2, EHBP1, RHPN2, POTEI, SLF1,
HIPK3, DNMT1, CARM1, ANXA5, PACS2, CHRNA2, USP9X, KIF3B, RPA1, WAC, POU4F2, LEMD3, PPEF2, NRBP1, TIA1, FBXO42, SMG1, WDR5, CSNK2A1, POTEJ, PPP2R5D, RCAN3, CFAP263, AKT2, SRC,
TSPAN31, ARF5, ARL17A, CUL1, PKN3, TADA2A, HSPA8, ANXA7, S100B, PSMD14, DCAF7, YWHAH, AURKB, RPL7A, DCXR, GAPVD1, IFNA2, USP25, FKBP4, CAND2, HSFX2, ARL4D, NOTCH1, KSR2, NTRK3,
ARF1, SRSF12, SYK, AGL, CCDC59, DUSP6, CCP110, GADD45A, SKOR2, STYX, CNOT1, BMI1, DUSP4, DUSP5, CLK1, DROSHA, CCNE1, HSPA5, H1-0, HNRNPA3, GALNT12, CFDP1, GYS1, YWHAG, KATNAL1,
DEDD, PTCRA, TLE1, EP300, POTEE, CCND3, KATNA1, TNS4, FGF2, PPM1A, DNAJC6, ACTRT2, PDK1, SGK1, ZBTB16, RPS20, MIB2, CCNB2, SENP5, DUSP1, SFN, PAIP1, SLC13A2, SLC13A5, E4F1,
HRAS, DYRK4, RPL18, NUMB, ANXA2, CLDN9, ETS2, PSD3, PSMC2, SNRPG, NRG3, TRPS1, HOXA5, LZTS2, USP24, MKRN1, MAP2K1, GYS2, MEF2A, RAP1GDS1, NANOG, NCCRP1, SUPT16H, TDRD5, BCAS3,
ROMO1, TBC1D15, STK38L, DCAF1, PRMT5, DCAF12, CUL3, LMNB2, CDC25C, RAD54B, USP13, PRKDC, STK17A, ZYG11B, POTEG, DUSP13B, RNF181, ADRM1, SLC35E3, NDUFV3, BRCA1, RAB39B, UBR5, DTX4, ANKRD53,
SULT1E1, GPR83, NUP37, KDM1A, NUP107, CSTF2, HSPA6, XRCC4, WDR27, ATP13A1, PERP, CDK1, IP6K2, PRKACA, ABCG1, RBM25, CRELD1, MTOR, GAK, PHKA1, SSH3, CLSTN1, IFNA17, DUSP18, SOS1,
EPHA3, LRP1B, PLK4, SF3B1, RPL4, MYO9A, HNRNPCL2, RPS6KB2, ARL14, MAOA, ACTA2, ERN1, POU5F1, NCAPH2, HDGF, DYRK1A, ACTRT3, HSPA1B, EPHA7, FGA, GLI2, POTEM, ANXA10, ACTR1B, EGFR,
ANKRD61, LIG3, HSPA12B, DPYSL2, ERBB2, TADA3, RIT1, MAPKAPK5, WDR73, FBXO8, SEC62, EPDR1, BHLHE40, PKMYT1, KLHDC2, TAF4B, MAPK3, TAF4, CPSF6, SIRT5, SGK3, FRY, CHRNB2, GTSE1, HK2,
CENPE, SRPK3, DYRK1B, MX1, SRSF5, RBM39, ARAF, CDC14B, ACTG2, HNRNPA1, EFTUD2, CC2D1B, ELF4, RHOC, NFATC2, AXIN1, TTN, RAP1B, GAS7, SRRM1, CACNB4, CDKN1A, IL10RB, ZNF618, MFN2,
CIRBP, MOAP1, WEE2, JMY, CDC37, SAV1, TNFRSF1A, STK32B, IGBP1, IL26, CAMKK2, TUBA3D, TNKS, BCKDK, WDR5B, AFP, SUMO3, USP40, RPL5, STK32C, WDR88, TUBB, PRKACB, NLRP4, MATR3,
H2BC21, PKN2, FRYL, ANXA8L1, SERPINA7, TPM3, TUBB6, DSCR4, PDPK1, ACTR10, FLT3, PAK5, HNRNPA2B1, POTEC, ANXA8, ZBED1, GLI3, POTED, TUBB4B, UBA52, PCMT1, EPHB2, TUBB1, ANKDD1B, RNF8,
ARL6, HACE1, HIPK2, TBC1D25, RAP1A, SCO2, SLC2A8, BRCA2, TAB3, VAC14, ITPKB, HDAC1, PTPN20, STYXL2, ACTG1, MACO1, KITLG, PLRG1, PTEN, PRPF8, DUSP29, NRBP2, EDNRB, EIF4H, SYNJ1,
MAP3K1, PRMT1, JADE1, HSFX1, PDK2, CHRNA4, CRMP1, CEP78, TRRAP, SMARCB1, SAXO6, ANXA6, SRSF10, ARL14EP, DIS3L2, DDX5, TNKS2, PPP5C, RIPK4, DET1, CCNB1, CCND2, SUMO1, MAP3K3, RBCK1,
TUBE1, SMYD2, TUBA4A, RTN1, KLHL42, GATA4, ANKLE1, PPP4R1, KLHDC1, PHKA2, SRSF1, RALYL, RBM15B, PRKAR1B, JAZF1, ACTL8, TIAL1, CSDC2, ALAS2, SIAH1, A1BG-AS1, TNF, SIRT1, DNAI7, MFN1,
YWHAB, TGM2, RPS6KB1, DUSP19, GSK3A, AXIN2, TERT, MAST1, GNAI3, IFNG, ARL5B, SMARCA2, JAK2, PRKAR2A, RIMKLB, PPP2CB, POLR3D, TBCK, ARL17B, ANXA9, CC2D1A, STMN2, ARHGAP19, SPO11, CREBBP,
PSIP1, CCNL2, TRIB2, ARHGAP45, IFNB1, NEUROD6, IL6, DCAF11, PGK2, ARF4, TUBB2B, RB1CC1, PLK3, RPS6KA3, PSMC1, B3GALT6, SLC2A6, TPR, PPP2CA, MAPK11, FGG, DCAF5, PPM1B, PHAX, AHI1,
MEF2C, YEATS4, UBE2D1, ADAMTS1, PLK1, TOPBP1, CAND1, PIM1, FBXO22, KIF3C, FAM114A2, CDC7, NGF, IGFBP1, PTPDC1, S100A4, ACTL9, FOXO3, MED12, POU4F3, TXK, U2AF1L4, GRID2IP, MT-CYB, TUBB8B,
YWHAE, DDB1, TUBB2A, TFEC, TCF7L1, FASLG, LMOD1, H3-7, ARL4C, TUBA1A, USP38, ZWILCH, HNRNPC, PTPRB, IFT56, ERVW-1, SP3, DLST, ANKAR, ABL1, HIP1, ZBTB9, UBE2R2, TERF1, INS,
ACTRT1, EFL1, IPMK, SRPK2, FOSL1, UBC, BACE1, CDK8, CD48, JUN, MAPK14, ANXA3, PTPRG, MDM4, PPP2R5E, H2AX, SRSF6, RAC1, RHOA, CALU, STK3, SIAH2, ANTXR2, POU4F1, PTPN22,
TREH, STYXL1, GGA3, ARL11, ZNF22, PBK, KAT8, SOX2, MAPK13, HNRNPCL1, PDHB, RPL18A, PTCH1, RBBP4, PPP1CC, SSH1, PPP6C, TBC1D21, GAPDH, CHRNB4, PTPN12, SNAI1, PDK4, ANK3, MAVS,
AXL, TRIM37, FBXO16, TPTE2, LEF1, TBC1D17, RPTOR, CCL7, WDR4, SLAMF1, SENP2, DUSP10, ACTBL2, PSMG1, RABGEF1, CHRNA3, CHRNA6, JAM2, SIRT3, DLK1, ANK2, ARF6, ARL9, CSNK1A1, WEE1,
GZF1, DGKE, PRKAG1, ACTN1, EPHB1, TRIP12, CCND1, PIK3C2B, RPS19, ULK3, RAC2, USP35, VPS39, CDKN2A, ITCH, DUSP2, SLC35D3, GK2, ARHGAP29, MAPT, SSBP2, PRKX, MAP3K2, CCNB1IP1, BAK1,
TULP3, HFE, MAP3K10, MTA2, SUFU, ACTL10, PRPF6, ARFGEF2, ATP2A2, KAT7, DOK3, RBBP8, RPS6KA1, CCDC47, BRSK1, JAK3, RPL11, EPHB3, PIM3, RALY, MELK, IKZF3, PKNOX1, BCL2L1, ANK1,
UBB, UBE2I, FTSJ3, TNS2, KAT5, CNBD2, KMT5A, RHPN1, RAVER1, DAZL, CSNK2B, RBM5, MAP3K5, XPNPEP3, VCAN, TPM2, TLE3, GBE1, YAP1, NEK2, CASP9, OLFM2, IP6K1, EIF4G2, P4HA1,
USP12, MED12L, PPP1CB, PDCD6IP, SUMO2, PLK2, SRSF4, ACTB, H3-4, CD44, STK16, TUBA3C, TP53, MCL1, PRKAG3, GRWD1, LMNB1, ZNF207, ANKEF1, SRCAP, SSH2, RNF128, TNS1, PPP3CC, MAPK12,
SENP1, MARK3, CUL4A, PKDCC, GK5, MAP3K19, CDC14A, CLK4, AKT1, PSMC4, YES1, TYK2, TUBA1B, NOL3, NCOA7, OLIG3, HNRNPD, SGK2, RNASEL, SLC2A10, HNRNPM, RPS27A, WDR62, RBM23, LMNA,
DAXX, FMN1, TCF7L2, USP18, ANKDD1A, MEF2D, HNRNPDL, FGF13, SRF, DGKA, EIF2B5, HNRNPA0, ERGIC1, BMP2K, PTPN23, PRKAG2, MEF2B, USP34, RCAN2, MAPK7, TRNAU1AP, IL10, ACTN4, ANKRD65, BRD3,
RALB, THBS1, ACTL7A, WDR49, RCAN1, CFAP52, RHOB, ARL5A, DPYSL3, BTRC, FBXW11, KATNAL2, EIF4B, TUBA1C, UBE3A, ERN2, CADPS2, ACTC1, GFM1, HSF4, YWHAQ, BOLL, GMIP, PGK1, CDC16,
SNCA, MYO9B, SIRT6, PIK3C2G, WDR48, CNOT8, PSMC5, TRIM21, ARL5C, EPHA5, USP48, EPHA1, PTPN2, CDK14, HECTD2, PPEF1, PLEKHF1, EEF2, ANXA11, ASB7, CDC37L1, HSF1, TNPO1, DUSP3, PALMD,
SOCS3, PDCD4, PTPN11, CLK2, PRKAB1, ARSJ, RBM15, SIRT7, USP46, DLEU7, RPS6KC1, HNRNPAB, WNT1, RBM34, POTEB2, SIRT2, DCAF10, MAPK1, SDR42E1, RABEPK, HNRNPU, CCDC71, KLF4, GLI1, WSB2,
DUSP22, MDM2, SBNO2, RBBP7, SLIRP, MAP3K14, LEKR1, ATAD2, DUSP14, CNOT7, WDR38, CYCS, TPTE, SBNO1, TNFAIP1, SPEN, WDR59, BIRC5, HNRNPA1L2, SYNJ2, KIT, PTTG1, HNRNPUL1, PTPRR, SRSF9,
AAK1, LOC102724560, TAF1, TRA2A, CYRIB, GAMT, PDE1B, PRKACG, CDK11B, TRA2B, PPP4C, TP53BP1, FKBP7, CLK3, DUSP7, STK32A, SPTSSA, ALK, SRSF3, RNF4, PTPN5, DUSP21, AHNAK, NR1I2, BRSK2
